Organism: Mus musculus
Source: Mouse Genome Informatics, Mammalian Phenotype annotations of single-gene genotypes

Genes whose perturbation gives this phenotype (59):
- Gnrh1 (gonadotropin releasing hormone 1): Gnrh1<hpg>/Gnrh1<hpg> PMID:198666
- Irs2 (insulin receptor substrate 2): Irs2<tm1Mfw>/Irs2<tm1Mfw> PMID:11014193
- Fos (Fos proto-oncogene, AP-1 transcription factor subunit): Fos<tm1Pa>/Fos<tm1Pa> PMID:1423615
- Gnrhr (gonadotropin releasing hormone receptor): Gnrhr<hh>/Gnrhr<hh> PMID:15625238; Gnrhr<Gt(181A6)Cmhd>/Gnrhr<Gt(181A6)Cmhd> PMID:20068010; Gnrhr<tm1Bhr>/Gnrhr<tm1Bhr> PMID:24324164; 2 more
- Trip13 (thyroid hormone receptor interactor 13): Trip13<Gt(RRB047)Byg>/Trip13<Gt(RRB047)Byg> PMID:20711356; Trip13<Gt(CH0621)Wtsi>/Trip13<Gt(CH0621)Wtsi> PMID:20711356
- Lats1 (large tumor suppressor): Lats1<tm1Tx>/Lats1<tm1Tx> PMID:9988269
- Immp2l (IMP2 inner mitochondrial membrane peptidase-like (S. cerevisiae)): Immp2l<Tg(Tyr)979Ove>/Immp2l<Tg(Tyr)979Ove> PMID:18094351
- Aqp4 (aquaporin 4): Aqp4<tm1Gghu>/Aqp4<tm1Gghu> PMID:18976758
- Foxc1 (forkhead box C1): Foxc1<tm1Blh>/Foxc1<tm1Blh> PMID:16412416
- Tbpl2 (TATA box binding protein like 2): Tbpl2<tm1.1Lzt>/Tbpl2<tm1.1Lzt> PMID:19759265
- Rfwd3 (ring finger and WD repeat domain 3): Rfwd3<tm1.1Dtch>/Rfwd3<tm1.1Dtch> PMID:28691929
- Cdkn1b (cyclin dependent kinase inhibitor 1B): Cdkn1b<tm1Kin>/Cdkn1b<tm1Kin> PMID:8646779
- Hmmr (hyaluronan mediated motility receptor (RHAMM)): Hmmr<tm1Plou>/Hmmr<tm1Plou> PMID:25750434
- Foxl2 (forkhead box L2): Foxl2<tm1Tre>/Foxl2<tm1Tre> PMID:14736745; Foxl2<tm1Gpil>/Foxl2<tm1Gpil> PMID:15056605; Foxl2<tm4(cre)Tre>/Foxl2<tm4(cre)Tre> PMID:20005806
- Nr2c2 (nuclear receptor subfamily 2, group C, member 2): Nr2c2<tm1Chc>/Nr2c2<tm1Chc> PMID:18174360
- Lhx8 (LIM homeobox protein 8): Lhx8<tm1Lmgd>/Lhx8<tm1Lmgd> PMID:18509161
- Fshb (follicle stimulating hormone beta): Fshb<tm1Zuk>/Fshb<tm1Zuk> PMID:9020850
- Atr (ataxia telangiectasia and Rad3 related): Atr<tm1Ofc>/Atr<tm1Ofc> PMID:31489491
- Tmco1 (transmembrane and coiled-coil domains 1): Tmco1<tm1Tsta>/Tmco1<tm1Tsta> PMID:29467381
- Fads2 (fatty acid desaturase 2): Fads2<tm1Wst>/Fads2<tm1Wst> PMID:19172737; Fads2<tm1Mtna>/Fads2<tm1Mtna> PMID:19351970
- Bmp15 (bone morphogenetic protein 15): Bmp15<tm1Zuk>/Bmp15<tm1Zuk> PMID:11376106
- Ggt1 (gamma-glutamyltransferase 1): Ggt1<tm1Zuk>/Ggt1<tm1Zuk> PMID:11089562
- Mcm8 (minichromosome maintenance 8 homologous recombination repair factor): Mcm8<tm1.1Geno>/Mcm8<tm1.1Geno> PMID:22771120
- Esr2 (estrogen receptor 2 (beta)): Esr2<tm1Unc>/Esr2<tm1Unc> PMID:9861029
- Nobox (NOBOX oogenesis homeobox): Nobox<tm1Rajk>/Nobox<tm1Rajk> PMID:15326356
- Spo11 (SPO11 initiator of meiotic double stranded breaks): Spo11<tm1Mjn>/Spo11<tm1Mjn> PMID:11106739
- Prkaa1 (protein kinase, AMP-activated, alpha 1 catalytic subunit): Prkaa1<tm1Sbj>/Prkaa1<tm1Sbj> PMID:35459945
- E330023G01Rik (RIKEN cDNA E330023G01 gene): E330023G01Rik<Tn(pb-Act-RFP)1.1Zhu>/E330023G01Rik<Tn(pb-Act-RFP)1.1Zhu> PMID:24565867
- Wt1 (WT1 transcription factor): Wt1<tm1Vih>/Wt1<+> PMID:24009315
- Cebpb (CCAAT/enhancer binding protein beta): Cebpb<tm1Pfj>/Cebpb<tm1Pfj> PMID:9303532
- Cpeb3 (cytoplasmic polyadenylation element binding protein 3): Cpeb3<em1Gaoxu>/Cpeb3<em1Gaoxu> PMID:34930897
- Prokr2 (prokineticin receptor 2): Prokr2<tm1Api>/Prokr2<tm1Api> PMID:16537498
- Smad3 (SMAD family member 3): Smad3<tm1Cxd>/Smad3<tm1Cxd> PMID:11906909
- Nhlh2 (nescient helix loop helix 2): Nhlh2<tm1Irk>/Nhlh2<tm1Irk> PMID:9090387
- Wdr11 (WD repeat domain 11): Wdr11<Gt(Ayu21-KBW205)Imeg>/Wdr11<Gt(Ayu21-KBW205)Imeg> PMID:29263200
- Gja1 (gap junction protein, alpha 1): Gja1<tm1Kdr>/Gja1<tm1Kdr> PMID:10208994; Gja1<tm7(Gja2)Kwi>/Gja1<tm7(Gja2)Kwi> PMID:17408477
- Vrk1 (vaccinia related kinase 1): Vrk1<Gt(RRR178)Byg>/Vrk1<Gt(RRR178)Byg> PMID:22741057
- Kitl (kit ligand): Kitl<Sl-pan>/Kitl<Sl-pan> PMID:7683280; Kitl<Sl-pan>/Kitl<Sl-pan> PMID:7533739; Kitl<Sl-con>/Kitl<Sl-con> PMID:7533739
- Esr1 (estrogen receptor 1 (alpha)): Esr1<tm1Ksk>/Esr1<tm1Ksk> PMID:10342864
- Taf4b (TATA-box binding protein associated factor 4b): Taf4b<tm1Rtj>/Taf4b<tm1Rtj> PMID:11557891
- Crybb2 (crystallin, beta B2): Crybb2<tm1Itl>/Crybb2<tm1Itl> PMID:25245288
- Fancl (Fanconi anemia, complementation group L): Fancl<gcd>/Fancl<gcd> PMID:1924340; Fancl<tm1Ceb>/Fancl<tm1Ceb> PMID:12417526
- Uchl1 (ubiquitin carboxy-terminal hydrolase L1): Uchl1<tm1Dgen>/Uchl1<tm1Dgen> PMID:39667488
- Fancc (Fanconi anemia, complementation group C): Fancc<tm1Mab>/Fancc<tm1Mab> PMID:8630504
- Foxo3 (forkhead box O3): Foxo3<Gt(VICTR20)1Kca>/Foxo3<Gt(VICTR20)1Kca> PMID:14978268
- Ntrk2 (neurotrophic tyrosine kinase, receptor, type 2): Ntrk2<tm1Rohr>/Ntrk2<tm1Rohr> PMID:15013804
- Cyp19a1 (cytochrome P450, family 19, subfamily a, polypeptide 1): Cyp19a1<tm1Esi>/Cyp19a1<tm1Esi> PMID:10875266; Cyp19a1<tm1Esi>/Cyp19a1<tm1Esi> PMID:12205030
- Kit (Kit proto-oncogene receptor tyrosine kinase): Kit<tm1.1Bsm>/Kit<tm1.1Bsm> PMID:10716931
- Ybx2 (Y box protein 2): Ybx2<tm1Nbh>/Ybx2<tm1Nbh> PMID:15824319
- Il33 (interleukin 33): Il33<tm1(KOMP)Vlcg>/Il33<tm1(KOMP)Vlcg> PMID:25617473
- Sod1 (superoxide dismutase 1, soluble): Sod1<tm1Leb>/Sod1<tm1Leb> PMID:9724058
- Fshr (follicle stimulating hormone receptor): Fshr<tm1Mha>/Fshr<tm1Mha> PMID:10803590; Fshr<tm1Saco>/Fshr<tm1Saco> PMID:9811848; Fshr<tm1Saco>/Fshr<tm1Saco> PMID:11459817
- Scai (suppressor of cancer cell invasion): Scai<tm1b(EUCOMM)Hmgu>/Scai<tm1b(EUCOMM)Hmgu> PMID:27820601
- Ghr (growth hormone receptor): Ghr<tm1Jjk>/Ghr<tm1Jjk> PMID:12297526
- Sohlh2 (spermatogenesis and oogenesis specific basic helix-loop-helix 2): Sohlh2<tm1Miya>/Sohlh2<tm1Miya> PMID:19014927
- Lfng (LFNG O-fucosylpeptide 3-beta-N-acetylglucosaminyltransferase): Lfng<tm1Rjo>/Lfng<tm1Rjo> PMID:15659488
- Cga (glycoprotein hormones, alpha subunit): Cga<tm1Sac>/Cga<tm1Sac> PMID:7544315
- Lhcgr (luteinizing hormone/choriogonadotropin receptor): Lhcgr<tm1Hht>/Lhcgr<tm1Hht> PMID:11145748; Lhcgr<tm1Zmlei>/Lhcgr<tm1Zmlei> PMID:11145749
- Sohlh1 (spermatogenesis and oogenesis specific basic helix-loop-helix 1): Sohlh1<tm1Rajk>/Sohlh1<tm1Rajk> PMID:16690745

Phenotype: impaired ovarian folliculogenesis
a block in the formation of the spherical ovum in the ovary
Identifier: MP:0001129
Synonyms: impaired ovary folliculogenesis
Parent terms: is a abnormal ovarian folliculogenesis
